ATPase-coupled lipid transmembrane transporter activity
Gallus gallus, Gene Ontology annotations

Enables the transfer of a solute or solutes from one side of a membrane to the other according to the reaction: ATP + H2O + lipid(in) = ADP + phosphate + lipid(out).

Identifier: GO:0034040
Synonyms: ATP-dependent lipid transmembrane transporter activity
Parent terms: is a ATPase-coupled transmembrane transporter activity; is a lipid transmembrane transporter activity
Child terms with annotated genes: ABC-type bile acid transporter activity (1); ABC-type sterol transporter activity (2)
Aspect: molecular function
Evidence codes: IEA electronic annotation

Genes annotated directly (1):
- ABCC1 (ATP binding cassette subfamily C member 1): enables, IEA

Further genes annotated to more specific terms (3):
ABCB11, ABCG1, ABCG4
